response to ischemia
Xenopus tropicalis, Gene Ontology annotations

Any process that results in a change in state or activity of an organism (in terms of movement, secretion, enzyme production, gene expression, etc.) as a result of a inadequate blood supply.

Identifier: GO:0002931
Parent terms: is a response to stress
Aspect: biological process
Evidence codes: ISS sequence or structural similarity

Genes annotated directly (2):
- abraxas2 (abraxas 2, BRISC complex subunit): acts upstream of or within, ISS
- popdc1 (popeye domain cAMP effector 1): acts upstream of or within, ISS
